Organism: Homo sapiens
Source: ChEA3 tissue library, prostate
Content: genes co-expressed with the factor in samples of this tissue

Co-expressed genes (300):
AKAP9, GUCY1A2, TRIM36, C5, RP11-407N17.3, PLA2G3, RALGPS2, ANKRD26P1, PBLD, PPP1R9A, LL22NC03-30E12.13, SOCS2P2, C2CD5, ELL2, ALG10B, SMPDL3A, HNF4G, WDR17, GUCY2D, ZNF681, BMP6P1, ALDH3A2, GRM8, GXYLT1P3, SSX3,
FAM111B, CCDC144CP, SSX2B, DPPA5, GAS2, ZGRF1, ZNF98, LMBR1, SNX13, PGGT1B, PEX1, RP3-422G23.4, SMC1B, PAWR, PON1, PRLR, MIA2, AC005307.3, RGS2, RBMY1D, VGF, ZNF789, AC010091.1, RBMY2EP, MON2,
RP11-1315F8.2, VN1R110P, UNC13B, RAB3IP, RO60, N4BP2, CAMK2D, GABRA1, SSX2, GABRB1, SGCZ, SUDS3, RP11-746P2.3, ZFP62, CACNA2D1, SLITRK1, SSX6P, AVPR1A, RBMY1A1, ZNF43, SLITRK6, ZNG1A, ZNF676, AVL9, PCDHA13,
ZBTB41, IGLVV-58, BRAF, KIF16B, SPCS3, NFIB, PPM1E, CGB2, RP11-402P6.15, MYO1A, TTTY25P, ZNF736, ZNF729, H4C4, PALS2, ZDHHC17, RAB21, HBE1, TMT1A, RP4-725G10.4, VPS36, RP13-492C18.2, MCCC2, POU4F2, IGHVII-78-1,
ZNF678, SPINK1, MAGEA4, ETNK1, RP11-467P22.5, TPTE, ZDHHC21, UBXN7, PCM1, PCDHA8, CCSER1, RP13-16H11.9, PUS7L, ZNF492, REPS1, CEP83, PHF3, AC000362.1, TBC1D15, RP11-561N12.2, VIL1, RRAGD, TXNDC16, TNKS, MKLN1,
PAXBP1, MRPL42, RP11-1E11.1, ZNF141, AC000374.1, PTPRB, APLN, CEP97, SSX9P, HNF1A, BRWD1, DOCK8, ZDHHC2, POLI, LCORL, NAA25, GABRB2, SCAF11, CENPC, PRSS41, EPHA3, RB1CC1, GXYLT1, KAT6A, STARD3NL,
SPIDR, UBN2, DNAJB14, FZD5, CCND1, IQSEC2, TMEM170B, CSRNP2, NEFLP1, SLC25A40, ZDBF2, NCOA2, SLC38A4, ZNF100, A1CF, DLGAP1, MGA, BNIP3P30, CDKN1B, CCDC186, SENP7, HBP1, KCTD3, CTD-3187F8.6, CTAG1A,
CLRN3, ACBD5, CNOT2, ASB9, CPSF6, TCAF1, LATS1, MINDY4, UBA5, ZNF723, DMTF1, XRN1, CDYL2, AF277315.13, SENP6, IGLVIV-59, CTAG1B, TPR, ATG2B, ALDH5A1, NSD3, BLTP1, APPL1, ZBTB37, DENND4C,
TMEM178B, CD2AP, KLHL24, ZNF93, STYK1, SNAP91, CROT, C9orf72, TDRD9, ZNF148, ZNF507, ZNF227, ARID2, ZNF254, MAPKAPK5, RBM12B, CFAP91, FBXL4, HABP2, DDX43P3, KANSL1L, FAR2, USF3, ELF2, ACVR2B,
PEG10, DNAH14, FAM20B, PPP4R3B, PIGA, MED13L, DOK6, CYCSP41, RP11-728D14.6, DPY19L3, MTR, MYEF2, WDR72, RSBN1L, TRAPPC11, JPH3, NHSL1, SUOX, ZNF716, GPALPP1, IGLVI-56, ZNF253, SMAD4, VPS13C, PLEKHF2,
TSPAN8, NEMP1, JMY, KNOP1P5, ZNF451, AMER3, DNAH6, TMEM106B, U2SURP, RANBP17, LIG3, NHLRC2, SLC39A6, RALGAPA1, TM4SF5, PHIP, PANK3, THAP5, MUC13, CEP350, EIF4B, NT5DC3, UBR2, ELAPOR2, SCYL2,
UTY, SMARCA2, CTAG2, CTA-298G8.2, UNC13A, FRYL, FBXO25, LUC7L2, KRR1, PPM1A, PCDHB11, NUCKS1, RIBC2, GOLGB1, ADGRV1, CEP290, HYCC2, ZNF117, DZIP3, NDUFA5, PHF14, SCAF8, TPP2, AC024560.3, GALNT7

Transcription factor: ZBTB10 (zinc finger and BTB domain containing 10)
